Organism: Homo sapiens
Source: Human Phenotype Ontology gene annotations

Genes with this phenotype in their diseases (8):
- COLEC11 (collectin subfamily member 11): 3MC syndrome 2 (OMIM:265050, 6/10)
- DHRS3 (dehydrogenase/reductase 3): craniosynostosis-scoliosis syndrome (OMIM:621499, 1/1)
- FGFR2 (fibroblast growth factor receptor 2): Saethre-Chotzen syndrome (OMIM:101400)
- FTO (FTO alpha-ketoglutarate dependent dioxygenase): lethal polymalformative syndrome, Boissel type (OMIM:612938, 6/6)
- MASP1 (MBL associated serine protease 1): 3MC syndrome 1 (OMIM:257920, 1/6)
- RAD21 (RAD21 cohesin complex component): Cornelia de Lange syndrome 4 (OMIM:614701, 1/2)
- RSPRY1 (ring finger and SPRY domain containing 1): progressive spondyloepimetaphyseal dysplasia-short stature-short fourth metatarsals-intellectual disability syndrome (OMIM:616723)
- TWIST1 (twist family bHLH transcription factor 1): Saethre-Chotzen syndrome (OMIM:101400)

Phenotype: Skull asymmetry
Identifier: HP:0002678
Synonyms: Asymmetry of skull
Parent terms: is a Abnormal calvaria morphology
